GO term: cytoplasmic translational initiation
Species: Xenopus tropicalis
Database: Gene Ontology annotations
Description: The process preceding formation of the peptide bond between the first two amino acids of a protein in the cytoplasm. This includes the formation of a complex of the ribosome, mRNA or circRNA, and an initiation complex that contains the first aminoacyl-tRNA.
Identifier: GO:0002183
Parent terms: is a translational initiation; part of cytoplasmic translation
Child terms with annotated genes: formation of translation preinitiation complex (5); formation of cytoplasmic translation initiation complex (14); translation reinitiation (3); cap-dependent translational initiation (1)
Aspect: biological process
Evidence codes: IBA biological aspect of ancestor; IEA electronic annotation

Genes annotated directly (4):
- eif2b3 (eukaryotic translation initiation factor 2B subunit gamma): involved in, IBA
- eif2b4 (eukaryotic translation initiation factor 2B subunit delta): involved in, IBA
- eif3i (eukaryotic translation initiation factor 3 subunit I): acts upstream of or within, IEA | involved in, IBA
- eif3m (eukaryotic translation initiation factor 3 subunit M): acts upstream of or within, IEA | involved in, IBA

Genes annotated directly: acts upstream of or within, IEA (12):
eif3b, eif3f, eif3l, eif3h, eif3e, eif3d, eif3j, eif3k, eif3c, eif3g, denr, eif3a

Further genes annotated to more specific terms (5):
eif2d, eif2s2, eif2s3, eif5, mcts1
